# neutrophil migration

Organism: Danio rerio
Source: Gene Ontology annotations
Aspect: biological process
Evidence codes: IGI genetic interaction; IMP mutant phenotype; ISS sequence or structural similarity

The movement of a neutrophil within or between different tissues and organs of the body.

Genes annotated directly (9):
- jagn1b (jagunal vesicle mediated transporter 1b): involved in, ISS
- cxcl8b.1 (C-X-C motif chemokine ligand 8b, tandem duplicate 1): acts upstream of or within, IMP PMID:28642884
- jagn1a (jagunal vesicle mediated transporter 1a): involved in, ISS
- saa (serum amyloid A): acts upstream of or within, IMP PMID:24373309
- itgb2 (integrin subunit beta 2): acts upstream of or within, IMP PMID:34557186
- cxcl8a (C-X-C motif chemokine ligand 8a): acts upstream of or within, IMP PMID:28538177; IMP PMID:28642884
- nox5 (NADPH oxidase, EF-hand calcium binding domain 5): acts upstream of or within, IGI with cyba PMID:24835391
- cxcr2 (C-X-C motif chemokine receptor 2): acts upstream of or within, IMP PMID:28538177
- trim33 (tripartite motif containing 33): acts upstream of or within, IMP PMID:28724755

Further genes annotated to more specific terms (9):
duox il1b myd88 nsmaf pik3cg pikfyve s1pr4 spint1a srp54

Identifier: GO:1990266
Parent terms: is a granulocyte migration
Child terms with annotated genes: neutrophil chemotaxis (14)
